Gene set: TRAF6 mediated IRF7 activation
Species: Homo sapiens
Database: Harmonizome dataset Reactome Pathways 2024
Link: https://reactome.org/PathwayBrowser/#/R-HSA-933541
Set type: pathway
Association: protein-pathway associations from curated pathways
Measurement: association by literature curation

Genes (29):
- CREBBP (CREB binding lysine acetyltransferase)
- EP300 (EP300 lysine acetyltransferase)
- IFIH1 (interferon induced with helicase C domain 1)
- IFNA1 (interferon alpha 1)
- IFNA10 (interferon alpha 10)
- IFNA14 (interferon alpha 14)
- IFNA16 (interferon alpha 16)
- IFNA17 (interferon alpha 17)
- IFNA2 (interferon alpha 2)
- IFNA21 (interferon alpha 21)
- IFNA4 (interferon alpha 4)
- IFNA5 (interferon alpha 5)
- IFNA6 (interferon alpha 6)
- IFNA7 (interferon alpha 7)
- IFNA8 (interferon alpha 8)
- IFNB1 (interferon beta 1)
- IKBKE (inhibitor of nuclear factor kappa B kinase subunit epsilon)
- IRF3 (interferon regulatory factor 3)
- IRF7 (interferon regulatory factor 7)
- MAVS (mitochondrial antiviral signaling protein)
- RIGI (RNA sensor RIG-I)
- RNF135 (ring finger protein 135)
- SIKE1 (suppressor of IKBKE 1)
- TANK (TRAF family member associated NFKB activator)
- TBK1 (TANK binding kinase 1)
- TRAF2 (TNF receptor associated factor 2)
- TRAF6 (TNF receptor associated factor 6)
- TRIM25 (tripartite motif containing 25)
- TRIM4 (tripartite motif containing 4)
